# electron transport chain

Organism: Drosophila melanogaster
Source: Gene Ontology annotations
Aspect: biological process
Evidence codes: IBA biological aspect of ancestor; IDA direct assay; IEA electronic annotation; IMP mutant phenotype

A process in which a series of electron carriers operate together to transfer electrons from donors to any of several different terminal electron acceptors.

Genes annotated directly (6):
- blw (bellwether): involved in, IDA PMID:23943867
- Etf-QO (Electron transfer flavoprotein-ubiquinone oxidoreductase): involved in, IEA; IBA
- Fdx1 (Ferredoxin 1): involved in, IBA
- Fdx2 (Ferredoxin 2): involved in, IBA
- Invadolysin (invadolysin): involved in, IDA PMID:23943867
- SdhA (Succinate dehydrogenase, subunit A (flavoprotein)): involved in, IMP PMID:18599508; IEA

Genes annotated directly: involved in, IEA (4):
- mt:CoII (mitochondrial Cytochrome c oxidase subunit II)
- ND-18 (NADH dehydrogenase (ubiquinone) 18 kDa subunit)
- ND-B12 (NADH dehydrogenase (ubiquinone) B12 subunit)
- SdhAL (Succinate dehydrogenase, subunit A (flavoprotein)-like)

Further genes annotated to more specific terms (93):
CG12895 CG14757 CG40472 COX4 COX4L COX5A COX5B COX5BL COX6AL COX6AL2 COX6B COX6CL COX7A COX7AL COX7AL2 COX7B COX7C COX7CL COX8 cype Cyt-c-d Cyt-c-p Cyt-c1 Cyt-c1L DJ-1alpha
levy mt:CoI mt:CoIII mt:Cyt-b mt:ND1 mt:ND2 mt:ND3 mt:ND4 mt:ND4L mt:ND5 mt:ND6 ND-13A ND-13B ND-15 ND-19 ND-20 ND-20L ND-23 ND-24 ND-24L ND-30 ND-39 ND-42 ND-49 ND-49L
ND-51 ND-51L1 ND-51L2 ND-75 ND-ACP ND-AGGG ND-ASHI ND-B14 ND-B14.5A ND-B14.5AL ND-B14.5B ND-B14.7 ND-B15 ND-B16.6 ND-B17 ND-B17.2 ND-B18 ND-B22 ND-B8 ND-MLRQ ND-MNLL ND-MWFE ND-PDSW ND-SGDH NdufA3
NdufV3 NP15.6 ox RFeSP SdhB SdhBL SdhC SdhCL SdhD UQCR-11 UQCR-11L UQCR-14 UQCR-14L UQCR-6.4 UQCR-6.4L UQCR-C1 UQCR-C2 UQCR-Q

Identifier: GO:0022900
Parent terms: is a generation of precursor metabolites and energy
Child terms with annotated genes: respiratory electron transport chain (99); P450-containing electron transport chain (2)
